autosomal dominant intellectual developmental disorder 38
Homo sapiens, Alliance of Genome Resources disease annotations

An autosomal dominant intellectual developmental disorder that has material basis in an autosomal dominant mutation of the EEF1A2 gene on chromosome 20q13.33.

Identifier: DOID:0070068
Synonyms: autosomal dominant mental retardation 38; autosomal dominant non-syndromic intellectual disability 38; INTELLECTUAL DISABILITY, AUTOSOMAL DOMINANT 38; MRD38; PRELDS; psychomotor retardation, epilepsy, and language disability syndrome
Parent terms: is a autosomal dominant intellectual developmental disorder
Evidence codes: IAGP association of genotype and phenotype; IEA electronic annotation

Associated genes (1):
- EEF1A2 (eukaryotic translation elongation factor 1 alpha 2): implicated, IAGP | implicated via orthology, IEA based on Eef1a2 (Mmu)
